GO term: odontogenesis of dentin-containing tooth
Species: Rattus norvegicus
Database: Gene Ontology annotations
Description: The process whose specific outcome is the progression of a dentin-containing tooth over time, from its formation to the mature structure. A dentin-containing tooth is a hard, bony organ borne on the jaw or other bone of a vertebrate, and is composed mainly of dentin, a dense calcified substance, covered by a layer of enamel.
Identifier: GO:0042475
Synonyms: odontogenesis of dentine-containing teeth; odontogenesis of dentine-containing tooth
Parent terms: is a odontogenesis
Child terms with annotated genes: amelogenesis (28); dentinogenesis (8)
Aspect: biological process
Evidence codes: IBA biological aspect of ancestor; IEA electronic annotation; IEP expression pattern; ISO sequence orthology

Genes annotated directly (22):
- Gata6 (GATA binding protein 6): involved in, IEP PMID:17923110
- Dspp (dentin sialophosphoprotein): involved in, IEP PMID:15533758
- Ca2 (carbonic anhydrase 2): involved in, IEP PMID:8766158
- Foxi3 (forkhead box I3): involved in, ISO
- Hdac2 (histone deacetylase 2): involved in, ISO
- Ctnnb1 (catenin beta 1): acts upstream of or within, ISO | involved in, IEP PMID:10681393
- Adm (adrenomedullin): involved in, IEP PMID:19828015
- Scn10a (sodium voltage-gated channel alpha subunit 10): involved in, IEP PMID:21640979
- Ambn (ameloblastin): involved in, IEA
- Odam (odontogenic, ameloblast associated): involved in, IBA; ISO
- Foxc1 (forkhead box C1): involved in, ISO
- Amtn (amelotin): involved in, IEP PMID:16674676; IEP PMID:16787391; IEA; IBA; 1 more
- Ctnna1 (catenin alpha 1): involved in, IEP PMID:10681393
- Gnao1 (G protein subunit alpha o1): involved in, IEP PMID:28706494
- Scn5a (sodium voltage-gated channel alpha subunit 5): involved in, IEP PMID:21640979
- Fmod (fibromodulin): involved in, IEP PMID:12941075
- Bsg (basigin): involved in, IEP PMID:17684756
- Tnc (tenascin C): involved in, IEP PMID:12971948
- Tgfb1 (transforming growth factor, beta 1): involved in, IEP PMID:29175126
- Eda (ectodysplasin-A): acts upstream of or within, ISO | involved in, IBA; IEA; ISO
- Pitx2 (paired-like homeodomain 2): involved in, IEP PMID:16416307
- Gh1 (growth hormone 1): involved in, IEP PMID:9255605

Genes annotated directly: involved in, IEA; ISO (5):
Hdac1 Msx1 Rogdi Wnt6 Amelx

Genes annotated directly: acts upstream of or within, ISO (45):
Sostdc1, Lrp4, Fgf10, Dlx3, Acvr2a, Acvr2b, Bmp4, Nfic, Smo, Enam, Fgf4, Edar, Edaradd, Bcl2l11, Bax, Nf2, Tp63, Bcl11b, Lef1, Runx2, Traf6, Bmp2, Wnt7b, Gli2, Fst,
Lhx8, Bmpr1a, Tcf7l2, Gli3, Nkx2-3, Lrp6, Itga6, Dlx2, Jag2, Ankrd11, Chuk, Tbx1, Bmp7, Hand1, Lama5, Ccdc154, Shh, Hand2, Dlx1, Pdgfra

Further genes annotated to more specific terms (27):
- Adgrf2 (adhesion G protein-coupled receptor F2)
- Ascl5 (achaete-scute family bHLH transcription factor 5)
- Atf2 (activating transcription factor 2)
- Camp (cathelicidin antimicrobial peptide)
- Cftr (CF transmembrane conductance regulator)
- Cnnm4 (cyclin and CBS domain divalent metal cation transport mediator 4)
- Csf3r (colony stimulating factor 3 receptor)
- Fam20a (FAM20A, golgi associated secretory pathway pseudokinase)
- Fam20c (FAM20C, golgi associated secretory pathway kinase)
- Foxo1 (forkhead box O1)
- Fpr2 (formyl peptide receptor 2)
- Itgb6 (integrin subunit beta 6)
- Klk4 (kallikrein-related peptidase 4)
- Klk5 (kallikrein related-peptidase 5)
- Mmp20 (matrix metallopeptidase 20)
- Msx2 (msh homeobox 2)
- Nectin1 (nectin cell adhesion molecule 1)
- Perp (p53 apoptosis effector related to PMP22)
- Ppara (peroxisome proliferator activated receptor alpha)
- Relt (RELT, TNF receptor)
- Serpine1 (serpin family E member 1)
- Slc24a4 (solute carrier family 24 member 4)
- Slc34a1 (solute carrier family 34 member 1)
- Slc4a2 (solute carrier family 4 member 2)
- Smpd3 (sphingomyelin phosphodiesterase 3)
- Stim1 (stromal interaction molecule 1)
- Wdr72 (WD repeat domain 72)
